Organism: Gallus gallus
Source: Gene Ontology annotations
Aspect: molecular function
Evidence codes: IBA biological aspect of ancestor; IEA electronic annotation; ISS sequence or structural similarity

Genes annotated directly (10):
- CEMIP (cell migration inducing hyaluronan binding protein): enables, IEA
- CLTA: enables, IBA; IEA
- CLTB: enables, IBA
- GPR107 (G protein-coupled receptor 107): enables, IBA; IEA
- LMBRD1 (LMBR1 domain containing 1): enables, IEA
- LRP1 (LDL receptor related protein 1): enables, IEA
- PICALM (phosphatidylinositol binding clathrin assembly protein): enables, IBA; IEA
- PICALML (phosphatidylinositol binding clathrin assembly protein like): enables, IBA
- SNAP91 (synaptosome associated protein 91): enables, IBA
- TOM1 (target of myb1 membrane trafficking protein): enables, ISS; IEA

GO term: clathrin heavy chain binding
Binding to a clathrin heavy chain.
Identifier: GO:0032050
Parent terms: is a clathrin binding
